Organism: Arabidopsis thaliana
Source: Gene Ontology annotations
Aspect: molecular function
Evidence codes: ISS sequence or structural similarity

Genes annotated directly (2):
- ALDH10A8 (aldehyde dehydrogenase 10A8): enables, ISS PMID:20026072
- ALDH10A9 (aldehyde dehydrogenase 10A9): enables, ISS PMID:20026072

GO term: sodium ion binding
Binding to a sodium ion (Na+).
Identifier: GO:0031402
Synonyms: Na+ ion binding
Parent terms: is a alkali metal ion binding
